Organism: Homo sapiens
Source: Harmonizome dataset DISEASES Text-mining Gene-Disease Association Evidence Scores
Set type: disease
Association: gene-disease associations from automated text-mining of biomedical literature
Measurement: association by text-mining

Genes (119):
STOML3, GFAP, CPA4, HSP90AB1, HPD, BCKDHB, EIF3M, CTPS2, MGMT, IDH1, LHFPL6, CYP2C18, IL2, AP1AR, OAS3, CYP2B6, GLB1, PIK3C2B, ACSM2A, COL18A1, TP53, FREM2, F8, EDA, ACKR5,
BTRC, TRPM3, CSF2, CYP4B1, KLRB1, CTPS1, PTEN, FN1, PIK3R2, GALR1, GALR2, TSPO, CYP3A4, EGFR, IDH2, PTK2, LMAN1, IL4, CDK4, PDGFRA, ANXA6, BCAN, HLA-B, UPRT, DNMT3B,
FANCB, OAS1, HMMR, COX8A, GJA1, ETFA, CDKN2B, MDM2, CD4, INPPL1, MX2, PIK3R1, CCND3, ATP6V0A2, PPIG, TNFRSF6B, ITK, TIPARP, FPGS, DNTT, HSP90AA1, POR, TFRC, NF1, NEUROG3,
ANXA5, CSN3, TSKU, CDK7, ODC1, SOX2, CCKAR, ADAMTS3, AKT3, MCRIP2, SERPINE2, CD8B, CTTN, S100A6, SMUG1, RB1, TRAF3, TGFB1, FSCN3, OLIG2, CEACAM1, SYP, CCKBR, ADAMTS4, NES,
CD34, PIK3CA, FSCN2, GAST, NFIC, NFIX, RICTOR, KNG1, CALM3, CALM2, PENK, AFF2, AQP1, CALM1, PSMC6, HBA1, IFNA21, DCK, TUBA1A

Set: gliosarcoma
